Organism: Gallus gallus
Source: miEAA, miRBase Seed family mature

microRNAs (1):
- gga-miR-1798-5p

microRNA set: ACGUGAC
